# distal arthrogryposis type 7

Organism: Rattus norvegicus
Source: Alliance of Genome Resources disease annotations
Evidence codes: IEA electronic annotation

A distal arthrogryposis characterized by inability to open the mouth fully and pseudocamptodactyly that has material basis in heterozygous mutation in the MYH8 gene on chromosome 17p13.1.

Associated genes (1):
- Myh8 (myosin heavy chain 8): implicated via orthology, IEA based on MYH8 (Hsa)

Identifier: DOID:0111603
Synonyms: DA7; Dutch-Kentucky syndrome; Hecht-Beals syndrome; Hecht Syndrome; inability to completely open mouth and short finger-flexor tendons; trismus-pseudocamptodactyly
Parent terms: is a distal arthrogryposis; is a autosomal dominant disease; is a syndrome; is a Trismus; is a Multiple Abnormalities
